Organism: Homo sapiens
Source: Rat Genome Database disease ontology annotations
Evidence codes: IAGP association of genotype and phenotype

Genes annotated directly (1):
- CNP (2',3'-cyclic nucleotide 3' phosphodiesterase): IAGP from ClinVar

Disease: Myopia 2
Identifier: DOID:9006289
Synonyms: MYOPIA 2, AUTOSOMAL DOMINANT; MYP2
Parent terms: is a myopia
